phosphoenolpyruvate carboxykinase activity
Pseudomonas aeruginosa PAO1, Gene Ontology annotations

Catalysis of the reaction: phosphate + oxaloacetate = phosphoenolpyruvate + CO2 + other reaction products.

Identifier: GO:0004611
Parent terms: is a carboxy-lyase activity
Child terms with annotated genes: phosphoenolpyruvate carboxykinase (ATP) activity (1); phosphoenolpyruvate carboxylase activity (1)
Aspect: molecular function
Evidence codes: IEA electronic annotation

Genes annotated directly (1):
- pckA (phosphoenolpyruvate carboxykinase): enables, IEA

Further genes annotated to more specific terms (1):
- ppc (phosphoenolpyruvate carboxylase)
